Organism: Caenorhabditis elegans
Source: WormEnrichr library GO Biological Process AutoRIF Predicted zscore
Set type: genes predicted for the term from their co-expression with genes already linked to it

Genes (200):
plc-1, sbt-1, rab-3, unc-18, klp-4, mec-1, cho-1, mgl-2, pghm-1, F28E10.1, lec-3, mpz-1, fmil-1, unc-79, F20A1.4, ccb-1, cab-1, nhr-157, scd-2, nssp-70, ida-1, ptl-1, bug-1, unc-64, ckr-2,
lin-14, prhg-1, glb-25, rgs-6, Y54G2A.26, olrn-1, ncx-4, nhr-6, eat-4, slo-2, pdfr-1, pll-1, unc-41, tbc-16, D1005.6, egl-3, unc-80, camt-1, nca-2, dmsr-1, T07F12.4, marc-5, clip-1, unc-103, F10E7.9,
irld-2, unc-1, unc-13, R10F2.5, gbb-2, flp-9, cdka-1, F19C6.3, sul-2, gar-2, abts-3, mgl-3, drn-1, tyra-3, unc-104, clh-2, cha-1, H10E21.5, hif-1, frpr-9, nlp-13, tom-1, unc-14, unc-17, unc-9,
sta-1, lgc-39, cpx-2, F54G2.1, dyn-1, F54C9.7, aex-3, F21D12.3, egl-36, tax-6, ubc-17, cmk-1, gar-1, nrx-1, acy-2, rbf-1, kcc-2, ubc-21, seb-3, nanp-1, twk-2, tba-5, unc-2, cal-4, daf-5,
kcnl-1, kin-1, T12A7.2, lgc-56, mfsd-6, gpcp-1, ilcr-1, W05H12.1, arcp-1, twk-17, zig-5, pde-1, amt-3, lev-10, unc-43, npr-2, syd-1, unc-31, trp-2, mec-18, ckr-1, egl-21, kvs-3, ZK721.3, gpa-3,
egl-2, madd-4, gbb-1, aat-5, tag-180, dmsr-6, nep-11, glc-3, K09E9.4, pde-3, lge-1, cpna-5, VM106R.1, frm-8, pdf-1, daf-37, unc-7, nlp-14, nep-21, snt-4, ssr-2, exp-2, jip-1, dgk-1, tpa-1,
DH11.5, F20D6.8, qui-1, nlp-8, lim-9, tmc-1, dop-2, glr-5, npr-3, dgk-5, rimb-1, rpy-1, sue-1, cpna-4, unc-25, unc-58, C03H5.6, shl-1, cah-6, unc-10, kcnl-3, ZC581.9, lgc-57, nep-26, cest-19,
jnk-1, dmsr-8, srsy-2, gpa-7, T28D6.5, aexr-3, dgk-3, xbx-5, apt-9, pitp-1, dop-1, npr-16, dop-5, pde-4, lgc-58, F32B5.7, sipa-1, trk-1, npr-7, glb-24, egl-8, tbc-8, nrsn-1, unc-77, rga-6

Gene set: sensory perception (GO:0007600)
